GO term: positive regulation of protein targeting to membrane
Species: Macaca mulatta
Database: Gene Ontology annotations
Description: Any process that increases the frequency, rate or extent of the process of directing proteins towards a membrane, usually using signals contained within the protein.
Identifier: GO:0090314
Parent terms: is a positive regulation of cellular process; is a regulation of protein targeting to membrane; is a positive regulation of establishment of protein localization
Regulates: positively regulates protein targeting to membrane
Aspect: biological process
Evidence codes: IBA biological aspect of ancestor; IEA electronic annotation

Genes annotated directly (2):
- C2CD5 (C2 calcium dependent domain containing 5): involved in, IEA; IBA
- TCAF1 (TRPM8 channel associated factor 1): involved in, IBA; IEA

Genes annotated directly: involved in, IEA (12):
AKT2, CEMIP, CIB1, ERBB2, FYN, HRAS, KCNB1, MFF, MIEF1, MIEF2, PRNP, TCAF2
